NONHSAG000110
Homo sapiens, miEAA, NPInter mature

microRNAs (4):
- hsa-miR-151a-3p
- hsa-miR-452-3p
- hsa-miR-4676-3p
- hsa-miR-892c-3p
